microRNA set: cytoplasmic microtubule bundle (GO:1905720)
Species: Homo sapiens
Database: miEAA, GO Annotations indirect mature

microRNAs (16):
hsa-miR-1208 hsa-miR-1252-5p hsa-miR-1911-3p hsa-miR-1972 hsa-miR-211-3p hsa-miR-335-5p hsa-miR-4466 hsa-miR-4767 hsa-miR-6721-5p hsa-miR-675-5p hsa-miR-6753-5p hsa-miR-6760-3p hsa-miR-6816-3p hsa-miR-7112-3p hsa-miR-7112-5p hsa-miR-7113-5p
